microRNA: hsa-miR-27b-3p (part 3 of 3)
Species: Homo sapiens
Database: DIANA-TarBase v9

Targets supported by PAR-CLIP, continued:
UBE2C, GINS2, ZFP91, EIF4G2, FYN, ZIK1, KCMF1, TRAF3IP3, MAGED1, CAMSAP2, PBX2, TAGLN2, TMEM41A, NLRP12, LSR, GPS1, GNPAT, IMP4, HMG20A, STARD3NL, FERRY3, NR2C2AP, EPS8L2, EIF4EBP2, PPP1R15A,
KLC2, ATF6, PKN1, ENO2, BTBD2, KSR1, MTRFR, SLC25A23, CIAPIN1, TCAF1, CCDC97, TARS2, COMMD6, PTPMT1, BAG4, SMARCD1, COPS7B, PRNP, CHFR, NR5A2, PLCB3, HEBP2, ORAI3, RCE1, TET3,
PIK3C3, CD151, DCAF4, HTRA4, C17orf75, CCDC59, DDX56, CERK, GET3, YARS1, KLHL15, NUP214, PLK3, GRK2, SNAP29, NALF2, LYRM4, PTPRS, CHRNA5, NUDC, TK2, TP53I13, OPA3, UNG, ABCC1,
USP5, MTA2, MYO1C, RFFL, B4GALNT1, RMP64, PIERCE1, GLS, SCARB1, PCGF2, GTF2E2, UQCRH, GIPC1, BSN, MDFIC, RAD54L2, SRA1, NUDT5, PSME4, NPM3, LGALS3, GTPBP2, CDK11B, JPH1, SYF2,
PNRC2, MAP3K3, LIN52, TOMM34, NUP54, FIZ1, BTN2A1, CCDC43, DDHD1, ICAM5, SUSD2, HNRNPH2, YTHDF1, MAST2, LDLRAD3, TARDBP, RPS23, ITPRIP, MYO1E, HSD17B11, CFL2, AP1M1, CTDSPL2, AP4M1, KIF23,
EFL1, ZFP41, GTF2H4, EGLN2, DDX23, C1orf52, BBS7, ZNF408, DSC3, TFIP11, DAXX, PAPOLA, DDIT3, ZSWIM8, TOMM22, SLC38A12, PDXDC1, FAM89B, PHF24, KCNH6, YTHDC1, MGAT1, ZNF12, SNU13, WTIP,
B4GAT1, SLC25A22, SBNO2, F11R, WNK4, RPS9, MRRF, PPRC1, IFT46, G6PD, PABPC3, MYT1L, CXADR, WDR91, SHANK1, VPS35L, PRSS8, PSD2, ZMAT3, ARHGAP21, AURKAIP1, RAC1, ISYNA1, TMEM11, MANEA,
FZD10, ASB6, YDJC, PDE4B, QDPR, RCC1L, SNRPB2, FGFR1OP2, TM4SF1, SLC16A6, NEFL, ZIC2, HNRNPR, SSH2, GDF15, SPINT2, ARAP3, FRS2, CMSS1, ZNF503, RCOR1, SAMTOR, MGST1, AHCYL1, KDM4B,
PRIM2, GABARAP, FARS2, HNRNPM, NFIX, LIMA1, TMEM101, DCAF11, ATP5PF, ISOC2, CDC50A, ANG, KCTD14, SLC7A3, TIMM13, UBQLN4, UTP14A, ARPC3, HSF1, SLC37A4, MYOM1, FADS1, SLC44A1, BCAP31, VEZF1,
TYMS, PRCP, FZD7, PRKCA, MUC1, SAFB, MIEF1, MGAT5, GRAMD1C, PSMD7, SLC44A4, KRT19, TOR2A, HNRNPL, RAVER1, HSPB8, FAM53B, PCK2, SPEN, MBNL3, RAD51C, FZD4, RNF38, FBXL3, NRAS,
BICD2, TOPORS, DNASE1, ETNK2, PPM1B, SMIM8, CR2, MYSM1, COQ8A, BNIP3L, C15orf40, ENSG00000254692, RBM12, UBE2T, TIPIN, FDFT1, SDE2, MLLT6, ARHGAP5, COMT, XAB2, LSM10, GPR137, FAM193A, ST14,
MYBL1, AKAP8L, RPL28, WDR81, EIF4B, PPP1CB, FUBP1, PYGO1, PLEKHA1, VOPP1, SELENOS, FTL, ZNF516, RPAP3, DONSON, TMEM214, IMPG2, ANAPC13, BIRC5, CCDC14, KCNQ2, PARN, CUX1, ENSG00000270299, ECHS1,
ZNF574, USP6NL, CCDC88A, JCAD, PARP1, EIF3H, NENF, RAB11B, RAB5C, TRIM27, SLC37A3, THUMPD1, YRDC, HNRNPH1, TYW2, AR, B3GNT7, ZNF850, SLC3A1, DUSP4, ACOT7, KCNC4, TMEM65, GALNTL6, PLCD3,
PISD, HNRNPC, STAU2, REPIN1, PFN2, RABL6, CENPB, OSBPL1A, MRM1, NUF2, LHFPL2, ZFYVE27, RHOG, SEC31A, SETDB1, ZNF827, EHD1, HIST1H3B, METTL6, TONSL, TERF2, PDZD8, MMP9, FOSL1, ZNF587B,
ANKRD13D, ANP32A, COIL, SMARCA4, NOS3, ZNF329, MAN1A2, GANAB, TADA3, PHLDA3, NAA30, AGAP2, MAN2B1, COL5A3, RAB24, ZNF564, FANCD2, NAA15, SART3, RBM28, TNFRSF10A, TSEN54, MRPS34, COX8A, ERAL1,
PLXNA1, SLCO4A1, RPS6KA4, MYO18A, DERA, SLC7A7, PSPC1, MISP, ACTMAP, RUNX1, GATAD1, CRAMP1, BAG1, MCRIP1, HDHD5, SRF, IQGAP2, PRKDC, MAPK11, COASY, TTC38, ARHGAP12, BUB1B, BCL2L13, RBMS2,
SINHCAF, TNC, KLF16, PLA1A, OGFR, ZNF226, MYRIP, RPAP2, PELP1, PANX2, ACADS, MRPS30, MRPL27, RXFP1, TMEM68, NDUFS8, CYB561, SERTAD3, IRF4, GPATCH2L, CASKIN2, S1PR1, MST1R, RPP14, AP2M1,
MCL1, MTHFD2, PTTG1, BRIP1, MAGED2, ACP2, RPL18, KPNA2, DYNLRB1, NISCH, COL11A2, TSN, ZBED4, DEAF1, PNKD, AKAP4, PRR5-ARHGAP8, MAML3, SLC71A1, SAE1, TCOF1, ABT1, DHCR24, NEFH, CCNB1,
GARS1, DDRGK1, GPR174, FZD6, HSPA2, TJP2, PREPL, DNAJB2, SERAC1, CTNNBL1, SF3B6, BDKRB2, MYO19, INTU, IRF9, METTL26, SLC25A3, SPRY1, MAP1LC3B, NET1, GRPEL1, SH3PXD2A, NOS1AP, NSMF, ARGLU1,
TMEM91, BCL7B, EHMT1, NUDCD1, MGST3, TEX264, ATXN1L, ARFGAP2, GASK1B, SPPL3, UBE2QL1, TRAPPC1, APP, NDC1, SHANK3, TMEM115, SLC61A1, IFNLR1, DMTN, ANKLE2, GLYR1, NCS1, PRRG3, ACE, ATG12,
POLRMT, NRDE2, PPP5C, BOP1, CDK4, CRABP2, BTN3A2, DDX11, MACC1, PTCH1, SLC7A6, TUBGCP4, CNOT4, INSM2, DUSP12, CNIH1, UBE2F, IFIT3, OPRD1, BICC1, MAP4K5, PRR13, BAHCC1, SRGAP1, TSPAN14,
RNF130, SPNS1, DGKZ, CLEC18A, ZDHHC7, JPT1, HMOX2, DIP2A, ZSWIM1, STARD10, GSS, MED11, RNF4, MEST, GSR, UBE2Q1, PIP4K2B, PAF1, TRIM3, MBNL2, SLC19A2, OTUD4, MAF1, WRAP53, AVL9,
EIF2D, RIOK1, LTBP4, ENSA, DLST, GRIA3, PRPSAP2, TAS1R2, CAT, ENSG00000257390, TBC1D9B, DCAF1, SPRY4, IGF2BP2, INTS1, ZNF800, TNFAIP1, KDM5C, CDH24, MFSD6, DAG1, STIMATE, SLC25A11, MELK, DNM2,
HNRNPA0, RAB11FIP3, LPP, CASP8AP2, MXD4, LRWD1, ZC3H12C, HEXIM1, RIMS1, DPY19L4, STAT1, POU2F2, LSM2, GTPBP1, CNEP1R1, SLC15A4, RIMS4, NEDD9, CFP, H3-3B, TAOK2, PLBD2, SHMT2, CFLAR, TWF1,
SPATA33, STAT5B, NKX3-1, PSMB1, MFAP2, CIB1, EXOSC10, ANAPC2, STUB1, IRS1, CNNM3, RPL22, SNX5, ATP5F1B, MT3, UPF1, ENSG00000204422, ATP6AP1, IER5L, MFSD12, EIF1AD, DNMBP, PPIB, NXF1, CRTC2,
TRPV3, SIGMAR1, TPM4, GPR179, PAQR4, BSCL2, CA12, TMEM207, PTRH2, CMIP, OSBPL2, CALM1, IGHMBP2, ARID3A, KLHL12, DHX8, MMADHC, SERTAD2, SKI, MZB1, SCAF4, S100A10, CRY2, NMRAL1, TXNDC11,
UTP4, CLDN15, AHSA1, MANEAL, RPS29, SYNGR1, INCENP, TMEM106B, SLC35E1, IFIT5, C5orf46, CDK5RAP2, CRYZL1, CARS1, PREB, CEP120, HM13, SLC39A1, NOLC1, BAD, C11orf24, EBNA1BP2, ADAM15, RAB11A, NUTF2,
UCK1, CDR2L, WDR35, EIF1AX, NKTR, ASAP2, FMNL1, IBA57, NR4A3, TOMM5, FHIP2A, OPN3, GPAM, GALT, ZNF703, ALPK3, SKP1, ALDH18A1, RNF217, C7orf25, KIF13B, JADE2, DDIAS, IPO4, PSME3,
RNF111, ATP1B3, ANKRD13C-DT, BEGAIN, UBALD1, ZNF544, NAA40, VMP1, IL4R, KIF15, TBC1D14, ENTREP1, RRP9, THOC1, EEF1D, ANKH, OSBP, ZNF346, EPM2AIP1, COL18A1, LINS1, TIGD2, SLC1A4, TMEM54, PARD6G,
CPSF1, CNNM4, LAD1, NOP56, IQSEC2, CD109, PRKAR1A, ALDH9A1, P2RY8, TMEM209, PAK6, DYNC2I2, ANKRD13C, ABCE1, MYBBP1A, TOMM6, PANK2, NFKB2, RAD1, PABPC4, CACNB3, ZNF549, PTPRD, DKC1, SEMA4B,
RPS3, NDUFA7, ARHGAP39, DDIT4, PLEK2, TMEM218, IQCE, PDCD4, MPV17, GID8, TMC7, C3orf52, RBMX2, HDAC7, UBN1, BRMS1, ADCY1, PTBP1, ASH2L, ADIPOR2, KLHL28, TULP3, PCTP, DOLK, SRPRA,
MMRN1, YKT6, OAS3, DEF6, ZNF507, SF3A1, MTRNR2L5, SETD7, ZNF236, MMP19, EFHD2, CSRNP2, TMEM170A, DHX34, TLR6, GTPBP6, PSMB4, TMEM161B, MX1, SLC48A1, ITSN1, SOX5, SOX12, NFKBIB, PLEKHO1,
BASP1, MTCL3, JUN, MORC2, FLII, ITCH, SP3, NEBL, BCL3, DGAT2L6, FIGN, ZXDC, FAXDC2, ANKRD33B, ENSG00000258674, TBL2, ERRFI1, FDXR, ZNF791, OCIAD1, BCAR1, PGRMC1, H2AZ1, MTMR8, UMAD1,
VPS13C, FSCN1, RNF20, MROH6, ZNF560, KLF9, AFG2B, SUGP1, SKIL, FRY, NUP62CL, PDE1C, ADGRD1, PGAP6, DENND2B, HLA-B, EI24, RASSF8, PSMD6, TRIM5, CAPN2, LEF1, GRK4, LRRC59, USP2,
SDC1, MRPS18B, NUCLEOLIN, RPP25, MAGEA3, RASSF3, ZNF197, ITPK1, MAGEF1, TMEM201, FOXJ2, AAR2, UROD, PON1, C2CD2L, PRPF4, ANKLE1, FLAD1, PPP1R37, ZNF677, BCL9L, CTDSP2, TCN1, GADD45GIP1, PCDHB2,
LHX2, CHAC1, TNK2, HMMR, NDUFS2, SEC13, TMUB2, KIF26A, HIF1A, ATP6V0B, PDCD5, GABPA, CDC73, ARHGAP11A, ZCCHC8, NAA20, ADK, LATS2, EIF4EBP1, TMEM123, DVL3, SGSH, KLHL24, CBFA2T3, SOX8,
ZNF470, CD83, TMEM177, JAZF1, MCMBP, PAK1IP1, MIS18BP1, RUFY2, GLB1L2, ANXA11, BRMS1L, SRP68, PAFAH1B1, IDE, ZNF7, NDUFA12, ACE2, TRAK2, ORC1, SCAP, IRS2, ITGB1, KRT81, CIPC, LRRFIP2,
WBP1L, CUL1, ATPAF1, AXIN1, PDCD6IP, MECOM, TNF, LTC4S, PSMC4, SLC35B2, ZNF394, ATP13A3, INF2, PEX26, NDUFB9, ATP6AP2, MAFK, DRICH1, MESP1, SMIM7, RPS19, IQGAP3, PPP1CA, RPL23, GNL3L,
MDH1, ATP5IF1, UBN2, ZNHIT2, MYL12A, CAVIN1, SH3PXD2B, STT3A, UCHL1, AP3M1, PLRG1, SPTBN2, PIP4K2A, NKX2-1, KLHL33, SAMD8, ZNF414, AGBL5, WDCP, EFNA1, ZNF23, GLB1, MPV17L2, SRSF1, BTBD1,
ARHGEF11, RTL10, PDLIM2, MAST1, PDP1, CROT, SLC6A8, RPL26, H6PD, LDLR, SYT3, PITX2, KBTBD4, JPT2, DPP7, RASSF4, TENT5A, TFDP1, CLTA, ARHGAP17, FUT1, BAHD1, UTP3, PRMT1, TIMM23B,
SECTM1, AGO1, CTNNAL1, PPHLN1, MAPKBP1, ANKS6, TMEM178B, ANO6, LSM14A, LLPH, ATP2A2, PCDHGC3, ZNF770, ZMAT2, TRA2A, CEP128, TCEANC2, RRP15, BMS1, ZNF362, BRPF1, EN1, POLR2J, IKZF2, CLEC1A,
WNT8B, DIPK2A, DSEL, THOC7, LARGE2, ATP13A2, EIF3F, PI3, FASTKD2, TNFRSF12A, PA2G4, MTA3, TARBP2, POLR1B, CTSH, PDAP1, PCDH17, TBC1D2, ABCA7, PSMC3, SAYSD1, NCOR2, CORO2A, SUB1, GUSB,
TEAD3, RGL3, CREM, PMM2, PIK3C2A, BAX, GIGYF2, HAPSTR1, SPRING1, SMC3, PLEKHG5, ZNF138, CCNL2, ATMIN, MLX, GBE1, PTPRU, TBC1D5, ILF2, SETD1B, COLQ, ZMPSTE24, DIXDC1, TRAP1, EIF5A,
CAPZA2, CDK5, C6orf47, GHITM, MAP3K6, AMBRA1, CREBZF, ADHFE1, GRK6, CBX4, SF3A2, TMED3, TLE4, RBMXL1, ANP32D, ODC1, NFKBIE, PIP5K1A, HK1, MRPS2, FREM3, JUP, FAF2, BLOC1S5, PTPN3,
DNAJC7, SLC52A2, EPM2A, MAMLD1, DRAP1, MOGS, JOSD1, AQP11, FSBP, CNPPD1, PARG, ZNF614, MAP3K8, TMED4, CEP170B, PEDS1, PGRMC2, RAB8B, ESCO2, RNF43, PLEKHH3, MZF1, GADD45A, ACTR3, CDR2,
SRPRB, DOCK10, LIN28B, SEPHS2, CALU, PABPC1L, NT5DC2, FEZ2, PPP1R18, ZNF691, RBM47, PIGP, RPS6KA1, RIC8A, SOS1, ADGRE5, SEMA4D, COL4A2, SDC4, SNTB1, CNTLN, AHDC1, APTX, PCBP1, OCLN,
RNF26, MIER1, VARS1, SWAP70, MDC1, FAM234A, MPI, SIRT2, AKAP1, BACH2, SCG2, TCF20, MRPL10, SOCS7, ADAMTS7, PSIP1, SH3BP4, COL3A1, ZNF257, SNRNP200, ERP29, ZNF598, ENSG00000284292, MARCHF2, SLC4A4,
ZNF26, MYO15A, TSLIG3B, AIP, ZFP62, TNS3, MAPK8IP3, HDGF, ZNF559, PIWIL1, SHTN1, CDC42BPG, PRPF40A, SOCS6, PDE9A, ARID3B, DMBT1, SNX18, ST3GAL1, EIF2S2, FANCM, SLC25A5, SHROOM3, TTC7A, NUDCD3,
EDIL3, R3HDM1, GYG1, LDHB, TPT1, PLPP4, MAU2, SLC29A2, ERCC3, AK2, EPB41L4B, ELMO1, PYCR1, RELA, PSMB10, KCNH3, ABCA1, PAQR7, ELP5, CCDC107, FTSJ3, GMEB1, SMIM15, TNKS2, ZNF778,
CLDND1, HNRNPD, GOSR2, ELK1, DPH7, HGF, N4BP2L1, RETSAT, SNAP23, FZD5, GTSE1, RPS7, ZNF592, CSRNP3, ADAMTSL1, GPC1, SF3B5, GBA1, CTRC, TNFAIP2, HOXA5, HNRNPUL1, TRABD2B, ZC3H13, EDC4,
RBM34, OS9, HOXA10, CWC22, MRPL44, MORN3, NMT2, PPP1R13L, BOK, POLR3E, CCDC180, PNP, ULBP3, VCP, FGFRL1, FBXL19, THRAP3, EHBP1, CFAP68, RMND5B, STK35, SH3BP2, NSFL1C, PRMT5, SNRPC,
DOCK1, NIBAN2, ARPC5, BBC3, IDH1, REST, MAPKAPK3, APOBEC3B, FAM32A, AGPAT5, NHLRC2, CLMN, SHISAL1, EEF1A1, PDE8A, AMER1, INO80E, ENSG00000260836, SLC33A2, PIGV, MTG2, ULK1, SGMS2, TMEM109, H3C1,
NOPCHAP1, CBFB, INTS13, PHF20L1, ZBTB1, CHD1L, NEURL1B, FRMD8, STK10, C1orf35, PRDX5, OTUD7B, RFC4, POLE4, SLC20A2, IFT122, TXLNG, PPP1R21, SIDT2, CCND2, PIM3, EPHX1, MAGEC1, HSPA9, TAF4,
NXN, AEBP1, MAN1B1, ZNF175, MAZ, RAP1GAP2, CCDC81, CCSAP, CASP6, FANCF, TFCP2L1, WDR74, BIRC3, BRK1, GGCT, TWNK, TP53I3, MTERF4, ATG13, SLC11A2, JMJD8, CES2, DRG1, MSN, SCARA3,
RIPOR1, MYO10, QARS1, CTNNA1, IRX4, FZR1, WDR24, LSM14B, TSG101, DDX42, SRGN, STK17A, LOC112694756, GFRA4, CCAR1, RALBP1, TEX261, SAR1B, TBCA, TRAK1, INTS3, FOXK1, TAF15, PAFAH1B2, CTC1,
PCDH9, RAB7A, CEP112, DUSP18, SETD2, HSPA13, FOXRED2, FH, ISCU, ITPR2, MIMS1, ELMOD3, KCND3, EPRS1, CTTNBP2, VMA12, ZC3HAV1, EFNB1, PGK1, KLHL42, LEO1, RNF128, MANBAL, MRPS9, CDH7,
MAFF, CLPX, N4BP1, SNX33, SYTL4, TUBA4A, TSC2, ZNF124, SERINC2, UTP25, PBX1, PPP4R1, INPP5J, RGS2, PPL, TUBA1C, SF3B4, PKD2L2, TACC1, APEX1, CSNK1D, HAGHL, C1orf174, S100A4, HS6ST1,
SGPL1, SLC7A2, LIMS1, FHOD3, PAXBP1, TOE1, DCAF7, UBAC2, PPP2R5D, UBP1, FDXACB1, LCLAT1, SRP9, BIVM-ERCC5, LETMD1, TAF6L, SLIRP, KCTD20, DBF4, ZCCHC14, LMO4, CTSA, DDX20, PPP1R15B, UBE2E2,
TACO1, PLCG1, CBS, EXTL3, POGK, TNS2, PTAFR, BCLAF1, HBS1L, SYS1, AMD1, NUP188, CCNI, CPNE7, FAM20C, JAG2, CACNA1A, RBM15B, COLGALT1, RGS3, RAB3IP, FBXL16, C6orf132, PTOV1, ATP8B2,
SPECC1L, GNL2, DDX39B, VDAC2, MCRIP2, PCSK7, TIMP2, MAK16, NPAS2, RABGEF1, AKAP13, MED28, SAMD4B, BCL11B, LMTK2, RNF25, YES1, CHCHD1, EPN1, TOR3A, TMX2, MTHFR, ANKRD13A, SPC24, NWD1,
RESF1, UBE4B, UBE2G1, PDE3A, OXA1L, VMA21, ATG101, RPAIN, DDX52, TMEM127, PTCD1, SLC30A8, TOMM20, SSRP1, COX6A1, F10, RALGPS2, VPS4A, CCNJL, C18orf32, DCUN1D3, VPS51, AHNAK2, IGFBP2, UGT2B17,
CCL24, CSDE1, CTDSPL, TMEM67, CHTF8, HDAC11, MSANTD7, SLC10A7, HOXC6, ABCF2, NASP, BTD, SPHKAP, SZRD1, STRN3, CHRNB1, RPL7A, POLR1D, SEPTIN2, YEATS2, EXOC7, PRDX4, ATP5F1A, TM4SF18, GLRX5,
PRMT2IP, PRRC1, RBAK, TRMT6, NEK3, MED23, LRP5, TMEM217, BCCIP, SH3RF2, USP6, SPTBN4, CBX6, NKIRAS2, PAK2, TOR1AIP2, MGRN1, RPL37, FBXL18, UBE2H, PKN3, HMGA1, SPTB, NOP10, PRPF38B,
MRPS16, GATAD2A, SH2D5, SET, ZKSCAN4, NADK, RARG, GFOD1, FAM43A, NFATC4, LINC02693, NUP58, XRCC2, ADH5, TTC13, PLEKHG6, SLC35B1, DDB1, SLC30A6, SPECC1, ARHGEF2, ZNRF3, AIMP2, SLC17A9, PPP1R3B,
BRF2, CASZ1, WDR76, BTN2A2, NES, TTK, RPL27A, RPAP1, RNASEH2B, SOD2, FECH, CHD1, RNF215, ZNF398, NEDD8, CREB3L4, DDX10, CYS1, MAD2L1BP, DYRK1B, ZBTB38, NACC2, PWWP3A, MMP14, STEAP3,
BTBD10, DHCR7, KCTD2, CLP1, BMP2, TERF2IP, MXI1, ZNF674, ZUP1, PPM1A, ZNF597, LGALS3BP, G3BP2, MRGBP, ENSG00000274874, GPANK1, MKI67, LMNA, SACK1F, LAP3, ARAP1, CNPY3, MAP4, PMPCA, MYO9B,
FAM204A, FBXL2, NACA, B3GNT2, TDG, RBM8A, SLC60A1, TRPM4, VAMP3, ZGRF1, ARFGAP1, BID, CDCA2, MBD5, RARS2, MED26, NUCKS1, ANKS1A, SCAMP3, NEU1, KDF1, MTO1, ILRUN, GTF2F1, ARHGAP23,
C1orf74, TMBIM4, BROX, ZNF615, SIGLEC5, ZNF567, HASPIN, AC253536.7, KIF21B, BCL2L12, SYMPK, CAPN1, TRAPPC3, MTX2, KCNH2, HNRNPA1L3, LARP6, LZTS2, G6PC3, IP6K2, ALOX5, RPS8, MED21, CEBPB, NOSIP,
NFATC2IP, VPS52, MAD2L1, SHCBP1, SLC17A5, TRIAP1, TRIM14, RAB39B, SRFBP1, KATNIP, CES3, LSM4, CLINT1, POU2F1, NKAPD1, ZHX3, CEBPD, PPP1R13B, BNIP1, RFC3, MAIP1, PER1, CTU1, NHERF1, HMOX1,
POMGNT2, ZSCAN30, NTN1, GRIN2A, MAPRE1, IER5, KTI12, SLX4, PDGFB, THAP11, GDF7, GGA2, NSUN5, DNASE2, GIT2, CRK, NCBP3, PCDH1, SYT12, MZT1, CCNL1, TPRA1, LPAR6, RIPK4, MED24,
UNK, SHARPIN, MEPCE, SLC4A1AP, CDKN1B, TNIP1, ZNF217, SCARB2, CRYBG1, SPHK2, SMDT1, STXBP1, CYP7B1, TMEM225, REXO1, SCAF1, B3GALNT1, PPP1R9B, LRRC61, PRRC2A, ZMIZ2, CSTF2T, BICDL1, AARS1, MARCHF9,
STARD9, SRSF11, RSPH3, SORD, LETM1, TMED1, APLP2, CKB, HECA, DSTYK, PGAP4, RHPN1, KHNYN, TNFSF9, NRIP3, EXOSC8, SDF4, RANBP1, FKBPL, PICALM, ZNF365, PRDM15, GNAI2, ESRRA, PRSS22,
RPS27, WASF2, GPRC5C, CD44, SLC39A7, NNMT, OVGP1, TYSND1, HEPACAM, MECP2, NBN, KNL1, TBC1D16, PM20D2, SBF1, GDI1, CDT1, PATZ1, CC2D1B, TTLL4, FAT2, CDC5L, WIPF1, SFN, UVRAG,
RTN4, PDLIM7, ZDHHC1, MRPL39, USP54, RETREG3, HSH2D, ALDH1A3, KLHDC2, RASEF, SCYL3, MLEC, CHTOP, SDHC, GINS1, TIAL1, HELZ2, ZKSCAN5, SIAH2, MAGEA4, TBCEL, RUVBL1, M6PR, EDC3, GALNT12,
ARFRP1, TXLNA, MVP, ENTPD6, RBM12B, TRIM41, HIST2H2AA3, HSP90B1, PNISR, FBXO21, CSNK2A2, NUP107, CST3, ZNF561, GPSM1, DRD4, TGFB1, TOR1A, FGF2, NAV3, GREM1, ZNF529, GINS3, CCDC9, MRPS25,
IRAK4, BACE2, GLMP, PHB2, ITGB2, TULP4, ESD, COQ5, ZNF628, TNRC6A, MARVELD2, BAG5, TM2D3, PPARGC1B, USP21, ERP44, SMUG1, TMEM131L, FURIN, FAM13A, ZBTB25, IRAK1, AL590132.1, HS6ST2, CCSER1,
ZNF266, ST6GALNAC4, CLCC1, DNAJC25, KLF5, ADGRL1, TRPC7, ARCN1, NFIB, NLRX1, GPATCH11, SERPINE2, ACIN1, KLHL18, FASTKD4, ESS2, SEC14L2, TRIM72, PIGQ, THAP4, SERPINB9, RILPL1, PHF2, PPA1, E2F5,
PPP1R10, BRI3, BNIP2, POP1, KLC1, LMAN2, TSPAN4, PSMD11, RHOB, MYH11, TRIM71, POLE, KANSL1, MYO5B, PPFIA3, HIVEP1, NXT1, PIMREG, DSN1, CLPTM1, SYVN1, GAREM1, FRK, GAPVD1, DLX1,
RBM33, MLXIPL, OSER1, ZNF768, EIF2B2, CDCP1, ARHGDIA, PHF1, RNFT2, KIAA0930, ILKAP, FADS3, FBXO44, ITPKC, RHOBTB2, PLCL2, NDE1, RANBP10, CXCL5, TUSC2, SUN2, CLDN4, RDH10, CDC16, JADE3,
KIFBP, EMC7, AMOT, SBK1, IL17RD, MRFAP1, TUBA4B, GGH, LY6E, RTN3, FAM120AOS, H1-4, SEMA6B, FCF1, ZCCHC24, ASB1, NACC1, BICRAL, PPP1R12A, RPSA, SMYD4, C8orf33, ITM2C, C16orf46, FHL2,
UBE2V2, GRB7, RTCB, GPR156, ZNF77, RDH13, GMEB2, ADGRB1, BPGM, TAF9B, MAGEL2, PRKRA, MAP2K2, ELP3, DNA2, MGAT3, DEK, EXOSC6, USP36, POLE3, C19orf47, UBXN2A, SLC35E2B, ATG16L1, STARD8,
TFG, AREL1, AHCY, TERF1, TMEM186, PHKG2, RAPGEF3, NUP93, TAF1A, CFAP20, ARRDC2, TMOD3, DCAF6, THRA, MTA1, TRIM50, NOCT, DGKD, LTBR, ITGAE, ARHGAP19, UHRF1, PHLDB1, RITA1, COQ10A,
PRRG1, C16orf96, LUC7L3, EP400, BECN1, TTLL12, FPGS, SLC46A1, LRIG2, MAFG, DOLPP1, ZNF764, NCAPH, REXO4, YBX3, SLC6A9, RPL4, RAMP1, KIFC1, GTF3C2, CS, PCYT1A, SPINT1, ATP6V0A1, POLA1,
CHST15, PLCXD1, NEK9, EXOSC7, TGFBR3, FBL, MAN2B2, C8orf58, SLC38A2, VIPAS39, GSTP1, ATF6B, MAP4K2, PLK4, VRK1, PDIA6, TMEM94, SPAG5, MAPK7, CBR3, SPIN1, TLCD3A, HYCC1, PPP4C, NECTIN3,
DNAI4, LAMA2, POMT1, MESD, NHSL3, BTBD7, DENND3, RACGAP1, IP6K1, OCEL1, ANKRD11, F2RL1, DAD1, FAM53C, TRPS1, LRRK1, COX5A, BET1L, MCM3, DOK4, POLR2F, TICAM1, MADD, FHDC1, ZNF646,
CDK2, PRRC2B, ADRB1, RABGGTA, TRIM25, PRKAG1, SMC2, BFAR, OSGIN1, TRAPPC4, PURA, GYS2, MSH2, PIGO, TUFT1, WHR1, COXFA4, NDRG4, URGCP, EIF2AK2, STAM2, HSD17B13, FOXN3, SNRPB, DBR1,
NCLN, WWP2, TMEM184B, ZNF267, CBY1, GNB2, SPR, CNST, NFATC2, ESRP2, PAIP2B, POLR2C, PRSS23, TRIM32, TP53RK, NPLOC4, WHAMM, RPL5, RAD21

Targets supported by PAR-CLIP, qCLASH (44):
TENT4B, CAMTA1, GAK, CCDC9B, RMDN3, TUBA1B, ATP9A, PITPNM1, HNRNPUL2, C6orf62, ATG9A, CIC, CXCL8, RGP1, MT-ND4, CHP1, SMCR8, EIF3A, LMNB2, DCTN4, SLC1A5, MICAL2, HSPA8, MT-ND1, YBX1,
PABPC1, BSDC1, ARHGEF7, DDOST, NF2, VPS4B, FAM50A, SLC7A5, PSMD3, NARS1, EREG, PTPN1, PAICS, UBE2R2, PPP2CB, PRPF8, XPC, NUFIP2, ACTR2

Targets supported by qCLASH (34):
- RIN1 (Ras and Rab interactor 1)
- RFK (riboflavin kinase)
- DCDC2C (doublecortin domain containing 2C)
- TCP1 (t-complex 1)
- AP2S1 (adaptor related protein complex 2 subunit sigma 1)
- OVCH2 (ovochymase 2)
- AKR1B1 (aldo-keto reductase family 1 member B)
- NIT2 (nitrilase family member 2)
- MT-ATP6 (mitochondrially encoded ATP synthase 6)
- RLIG1 (RNA 5'-phosphate and 3'-OH ligase 1)
- SPTLC3 (serine palmitoyltransferase long chain base subunit 3)
- HOXA1 (homeobox A1)
- CCDC80 (coiled-coil domain containing 80)
- MRC2 (mannose receptor C-type 2)
- MT-CO1 (mitochondrially encoded cytochrome c oxidase I)
- ERH (ERH mRNA splicing and mitosis factor)
- HNF1B (HNF1 homeobox B)
- MYC (MYC proto-oncogene, bHLH transcription factor)
- SMARCC1 (SWI/SNF related BAF chromatin remodeling complex subunit C1)
- DNAJB12 (DnaJ heat shock protein family (Hsp40) member B12)
- EEF1G (eukaryotic translation elongation factor 1 gamma)
- PRXL2C (peroxiredoxin like 2C)
- SPIRE1 (spire type actin nucleation factor 1)
- FTH1 (ferritin heavy chain 1)
- RPL36A (ribosomal protein L36a)
- ASB13 (ankyrin repeat and SOCS box containing 13)
- RNPS1 (RNA binding protein with serine rich domain 1)
- SOX4 (SRY-box transcription factor 4)
- TOMM70 (translocase of outer mitochondrial membrane 70)
- ABCC4 (ATP binding cassette subfamily C member 4 (PEL blood group))
- STX12 (syntaxin 12)
- EMC2 (ER membrane protein complex subunit 2)
- PNPO (pyridoxamine 5'-phosphate oxidase)
- IGF2BP1 (insulin like growth factor 2 mRNA binding protein 1)
